GO term: phosphatase activity
Species: Xenopus tropicalis
Database: Gene Ontology annotations
Description: Catalysis of the hydrolysis of a phosphoric monoester, releasing a phosphate.
Identifier: GO:0016791
Synonyms: phosphoric monoester hydrolase activity
Parent terms: is a phosphoric ester hydrolase activity
Child terms with annotated genes: acid phosphatase activity (7); alkaline phosphatase activity (3); polynucleotide 5'-phosphatase activity (4); phosphoprotein phosphatase activity (149); nucleotidase activity (9); phosphatidylglycerophosphatase activity (1); carbohydrate phosphatase activity (14); 10-hydroxy-9-(phosphonooxy)octadecanoate phosphatase activity (1); bisphosphoglycerate 3-phosphatase activity (1); L-phosphoserine phosphatase activity (1); lipid phosphatase activity (20); sn-glycerol 3-phosphatase activity (1); acireductone synthase activity (1); polynucleotide 3'-phosphatase activity (1); N-acylneuraminate-9-phosphatase activity (1); lysophosphatidic acid phosphatase activity (2); inositol phosphate phosphatase activity (22); phosphatidylinositol phosphate phosphatase activity (35); fructose-1-phosphatase activity (1); RNA 2',3'-cyclic phosphatase activity (2); pseudouridine 5'-phosphatase activity (1)
Aspect: molecular function
Evidence codes: IBA biological aspect of ancestor; IEA electronic annotation; ISS sequence or structural similarity

Genes annotated directly (1):
- pxylp1 (2-phosphoxylose phosphatase 1): enables, ISS; IBA

Genes annotated directly: enables, IEA; IBA (5):
hdhd2, lhpp, phospho1, phospho2, pudp

Genes annotated directly: enables, IEA (45):
- alpi (alkaline phosphatase, intestinal, gene 1)
- alpi.2 (alkaline phosphatase, intestinal, gene 2)
- alpl (alkaline phosphatase, liver/bone/kidney)
- ctdnep1 (CTD nuclear envelope phosphatase 1)
- ctdsp1 (CTD small phosphatase 1)
- ctdsp2 (CTD small phosphatase 2)
- ctdspl (CTD small phosphatase like)
- ctdspl2 (CTD small phosphatase like 2)
- dusp12 (dual specificity phosphatase 12)
- dusp13b (dual specificity phosphatase 13B gene 1)
- dusp26 (dual specificity phosphatase 26)
- dusp29 (dual specificity phosphatase 29)
- dusp6 (dual specificity phosphatase 6)
- fbp1 (fructose-bisphosphatase 1)
- fbp1l (fructose-1,6-bisphosphatase 1-like)
- fbp2 (fructose-bisphosphatase 2)
- fig4 (FIG4 phosphoinositide 5-phosphatase)
- inpp5a (inositol polyphosphate-5-phosphatase A)
- inpp5a.2 (inositol polyphosphate-5-phosphatase, 40kDa, gene 2)
- inpp5b (inositol polyphosphate-5-phosphatase B)
- inpp5d (inositol polyphosphate-5-phosphatase D)
- inpp5e (inositol polyphosphate-5-phosphatase E)
- inpp5f (inositol polyphosphate-5-phosphatase F)
- inpp5j (inositol polyphosphate-5-phosphatase J)
- inpp5k (inositol polyphosphate-5-phosphatase K)
- inppl1a (inositol polyphosphate phosphatase-like 1a)
- inppl1b (inositol polyphosphate phosphatase-like 1B)
- LOC101731958 (phosphatidylinositol polyphosphate 5-phosphatase type IV-like)
- LOC101734556 (phosphatidylinositol polyphosphate 5-phosphatase type IV-like)
- LOC101734627 (phosphatidylinositol polyphosphate 5-phosphatase type IV-like)
- LOC101735025 (phosphatidylinositol polyphosphate 5-phosphatase type IV-like)
- LOC116409534 (phosphatidylinositol polyphosphate 5-phosphatase type IV-like)
- minpp1 (multiple inositol-polyphosphate phosphatase 1)
- ocrl (oculocerebrorenal syndrome of Lowe)
- pgp (phosphoglycolate phosphatase)
- pten (phosphatase and tensin homolog)
- ptp4a1 (protein tyrosine phosphatase 4A1)
- sacm1l (SAC1 like phosphatidylinositide phosphatase)
- ssh1 (slingshot protein phosphatase 1)
- ssh2 (slingshot protein phosphatase 2)
- ssh3 (slingshot protein phosphatase 3)
- synj1 (synaptojanin 1)
- synj2 (synaptojanin 2)
- tpte2 (transmembrane phosphoinositide 3-phosphatase and tensin homolog 2)
- XB5962940 (provisional ortholog of CTD small phosphatase like 2)

Genes annotated directly: enables, IBA (5):
- dcph1 (damage control phosphatase 1)
- nt5dc1 (5'-nucleotidase domain containing 1)
- nt5dc2 (5'-nucleotidase domain containing 2)
- nt5dc3 (5'-nucleotidase domain containing 3)
- pank4 (pantothenate kinase 4)

Further genes annotated to more specific terms (200):
acp1, acp2, acp3, acp4, acp5, acp6, acp7, angel1, angel2, bpnt1, bpnt2, cdc14a, cdc14b, cdc25a, cdc25b, cdc25c, cpped1, ctdp1, dusp1, dusp10, dusp10.2, dusp11, dusp11.2, dusp13b.2, dusp13b.3,
dusp14, dusp16, dusp18, dusp19, dusp22, dusp22a, dusp23, dusp28, dusp3, dusp4, dusp5, dusp7, dusp8, dusp9, dxo, emilin2, enoph1, ephx2, epm2a, eya1, eya2, eya3, eya4, frmpd2, g6pc1,
g6pc1.2, g6pc1.3, g6pc3, hddc2, ilkap, impa1, impa2, inpp1, inpp4a, inpp4b, LOC100486059, LOC100486858, LOC100492691, LOC100494164, LOC101732395, LOC101732936, LOC101734942, LOC116406747, lpin1, lpin2, lpin3, mtm1, mtmr1, mtmr14, mtmr2,
mtmr3, mtmr4, mtmr6, mtmr7, nanp, nt5c1a, nt5c2, nt5c3a, nt5dc4, nt5e, nt5m, pabir3, pald1, pdp1, pdp2, pfkfb1, pfkfb2, pfkfb3, pfkfb4, pgam5, phlpp1, phlpp2, phpt1, pip4p1, pip4p2,
plpp1, plpp2, plpp3, plpp4, plpp5, plpp6, plpp7, plppr1, plppr2, plppr3, plppr4, plppr5, pnkp, pp2d1, ppef1, ppef2, ppm1a, ppm1b, ppm1d, ppm1e, ppm1f, ppm1g, ppm1h, ppm1j, ppm1k,
ppm1l, ppp1ca, ppp1cb, ppp1cc, ppp1r12b, ppp1r2, ppp2ca, ppp2cb, ppp2r1a, ppp2r1b, ppp3ca, ppp3cb, ppp3cc, ppp3r1, ppp4c, ppp5c, ppp6c, pptc7, psph, ptp4a2, ptp4a3, ptpdc1, ptpmt1, ptpn1, ptpn11,
ptpn11b, ptpn12, ptpn13, ptpn14, ptpn18, ptpn2, ptpn21, ptpn22, ptpn23, ptpn3, ptpn4, ptpn5, ptpn6, ptpn9, ptpn9l, ptpra, ptprb, ptprc, ptprd, ptpre, ptprf, ptprg, ptprh, ptprk, ptprm,
ptprn, ptprn2, ptpro, ptprq, ptprr, ptprs, ptprt, ptpru, ptprz1, rngtt, rpap2, sec16a, sgpp1, sgpp2, slc38a9, ssu72, styxl2, tab1, tigar, tns2, ubash3b, ublcp1, XB22169588, XB5832479, XB5961369
